insulin-like growth factor receptor signaling pathway
Xenopus tropicalis, Gene Ontology annotations

The series of molecular signals initiated by a ligand binding to an insulin-like growth factor receptor on the surface of a target cell, and ending with the regulation of a downstream cellular process, e.g. transcription.

Identifier: GO:0048009
Synonyms: IGF receptor signaling pathway; IGF receptor signalling pathway
Parent terms: is a cell surface receptor protein tyrosine kinase signaling pathway
Aspect: biological process
Evidence codes: IBA biological aspect of ancestor

Genes annotated directly: involved in, IBA (8):
gigyf1, gigyf2, igf1, igf1r, irs1, irs2, irs4, LOC100498409
